GO term: regulation of low-density lipoprotein particle clearance
Species: Macaca mulatta
Database: Gene Ontology annotations
Description: Any process that modulates the rate, frequency or extent of low-density lipoprotein particle clearance. Low-density lipoprotein particle clearance is the process in which a low-density lipoprotein particle is removed from the blood via receptor-mediated endocytosis and its constituent parts degraded.
Identifier: GO:0010988
Parent terms: is a regulation of lipoprotein particle clearance
Regulates: regulates low-density lipoprotein particle clearance
Child terms with annotated genes: negative regulation of low-density lipoprotein particle clearance (5); positive regulation of low-density lipoprotein particle clearance (3)
Aspect: biological process
Evidence codes: IEA electronic annotation

Genes annotated directly (1):
- NR1H4 (nuclear receptor subfamily 1 group H member 4): involved in, IEA

Further genes annotated to more specific terms (8):
MYLIP, IL19, TREM2, PCSK9, A0A5F8AAQ7, ANXA2, LDLRAP1, LDLR
